# Eperisone hydrochloride

Organism: Homo sapiens
Source: DSigDB
Evidence: PubChem bioassay activity

Targets (1):
- NFE2L2 (NFE2 like bZIP transcription factor 2): Potency 23.7083 uM; Ratio Potency (uM) 25.1131 uM
